# aldehyde dehydrogenase [NAD(P)+] activity

Organism: Dictyostelium discoideum
Source: Gene Ontology annotations
Aspect: molecular function
Evidence codes: IEA electronic annotation

Catalysis of the reaction: an aldehyde + NAD(P)+ + H2O = an acid + NAD(P)H + H+.

Genes annotated directly (1):
- comG (aldehyde dehydrogenase): enables, IEA

Further genes annotated to more specific terms (15):
- DDB_G0267610 (hypothetical protein)
- DDB_G0270028 (aldehyde dehydrogenase)
- DDB_G0276305 (aldehyde dehydrogenase)
- DDB_G0276821 (aldehyde dehydrogenase)
- DDB_G0279613 (aldehyde dehydrogenase)
- DDB_G0279683 (hypothetical protein)
- DDB_G0283293 (hypothetical protein)
- DDB_G0283943 (aldehyde dehydrogenase)
- DDB_G0287085 (hypothetical protein)
- DDB_G0288521 (aldehyde dehydrogenase)
- DDB_G0290535 (aldehyde dehydrogenase)
- DDB_G0290537 (aldehyde dehydrogenase)
- DDB_G0291019 (hypothetical protein)
- DDB_G0294567 (hypothetical protein)
- hydA (aldehyde dehydrogenase)

Identifier: GO:0004030
Parent terms: is a oxidoreductase activity, acting on the aldehyde or oxo group of donors, NAD or NADP as acceptor
Child terms with annotated genes: aldehyde dehydrogenase (NAD+) activity (16); aldehyde dehydrogenase (NADP+) activity (2)
